GO term: ascospore-type prospore-specific spindle pole body remodeling
Species: Candida parapsilosis CDC317
Database: Gene Ontology annotations
Description: A spindle pole body (SPB) organization process that takes place during the second meiotic division during ascospore formation and results in the structural reorganization of the SPB; includes the recruitment of sporulation-specific proteins to the outer plaque to form the meiotic outer plaque (MOP).
Identifier: GO:0031322
Synonyms: ascospore-type prospore-specific spindle pole body remodelling; forespore specific spindle pole body remodeling; forespore-specific spindle pole body remodeling; prospore-specific spindle pole body remodeling; sporulation-specific spindle pole body remodeling
Parent terms: is a meiotic cell cycle process; part of microtubule cytoskeleton organization; part of ascospore-type prospore assembly
Aspect: biological process
Evidence codes: IEA electronic annotation

Genes annotated directly (2):
- CMD1 (calmodulin): acts upstream of or within, IEA
- SEC14 (phosphatidylinositol/phosphatidylcholine transfer protein): acts upstream of or within, IEA
